# visceral serous pericardium development

Organism: Bos taurus
Source: Gene Ontology annotations
Aspect: biological process
Evidence codes: IEA electronic annotation

The progression of the visceral serous pericardium from its formation to the mature structure. The visceral serous pericardium is the inner layer of the pericardium.

Genes annotated directly (1):
- WT1 (WT1 transcription factor): involved in, IEA

Identifier: GO:0061032
Synonyms: epicardium development
Parent terms: is a animal gross anatomical part developmental process; part of pericardium development
